Organism: Homo sapiens
Source: Enrichr library lncHUB lncRNA Co-Expression
Set type: genes whose expression correlates most with the named gene across public RNA-seq samples
Resource: https://amp.pharm.mssm.edu/lnchub/

Genes (100):
- AKAIN1 (A-kinase anchor inhibitor 1)
- AMPD2 (adenosine monophosphate deaminase 2)
- APLP1 (amyloid beta precursor like protein 1)
- BEGAIN (brain enriched guanylate kinase associated)
- BEX1 (brain expressed X-linked 1)
- BSCL2 (BSCL2 lipid droplet biogenesis associated, seipin)
- CAMK2B (calcium/calmodulin dependent protein kinase II beta)
- CCDC181 (coiled-coil domain containing 181)
- CCDC184 (coiled-coil domain containing 184)
- CDK5R2 (cyclin dependent kinase 5 regulatory subunit 2)
- CELF3 (CUGBP Elav-like family member 3)
- CELF4 (CUGBP Elav-like family member 4)
- CFAP61 (cilia and flagella associated protein 61)
- CHGA (chromogranin A)
- CHGB (chromogranin B)
- CHRNA3 (cholinergic receptor nicotinic alpha 3 subunit)
- CHRNB4 (cholinergic receptor nicotinic beta 4 subunit)
- CPEB1 (cytoplasmic polyadenylation element binding protein 1)
- CPLX2 (complexin 2)
- CYB561 (cytochrome b561)
- DBH (dopamine beta-hydroxylase)
- DDC (dopa decarboxylase)
- DGKK (diacylglycerol kinase kappa)
- DLK1 (delta like non-canonical Notch ligand 1)
- DRD2 (dopamine receptor D2)
- DUSP26 (dual specificity phosphatase 26)
- EEF1A2 (eukaryotic translation elongation factor 1 alpha 2)
- EML5 (EMAP like 5)
- ERVW-1 (endogenous retrovirus group W member 1, envelope)
- FAIM2 (Fas apoptotic inhibitory molecule 2)
- FAM162B (family with sequence similarity 162 member B)
- FAM163B (family with sequence similarity 163 member B)
- FBXO10 (F-box protein 10)
- FEV (FEV transcription factor, ETS family member)
- GCH1 (GTP cyclohydrolase 1)
- HAND2 (heart and neural crest derivatives expressed 2)
- HCN1 (hyperpolarization activated cyclic nucleotide gated potassium channel 1)
- HCN4 (hyperpolarization activated cyclic nucleotide gated potassium channel 4)
- HDGFL1 (HDGF like 1)
- HNRNPUL2-BSCL2 (HNRNPUL2-BSCL2 readthrough (NMD candidate))
- HTATSF1 (HIV-1 Tat specific factor 1)
- INA (internexin neuronal intermediate filament protein alpha)
- INSM1 (INSM transcriptional repressor 1)
- KCNG4 (potassium voltage-gated channel modifier subfamily G member 4)
- KCNH5 (potassium voltage-gated channel subfamily H member 5)
- KCNK9 (potassium two pore domain channel subfamily K member 9)
- KIF26A (kinesin family member 26A)
- L1CAM (L1 cell adhesion molecule)
- LIN7B (lin-7 cell polarity scaffold B)
- MAB21L1 (mab-21 like 1)
- MARCHF11 (membrane associated ring-CH-type finger 11)
- MARCHF4 (membrane associated ring-CH-type finger 4)
- NACAD (NAC alpha domain containing)
- NEUROD4 (neuronal differentiation 4)
- NLRP1 (NLR family pyrin domain containing 1)
- NSMCE3 (NSE3 component of SMC5/6 complex)
- NYAP1 (neuronal tyrosine phosphorylated phosphoinositide-3-kinase adaptor 1)
- PCBP3 (poly(rC) binding protein 3)
- PCSK1N (proprotein convertase subtilisin/kexin type 1 inhibitor)
- PHOX2A (paired like homeobox 2A)
- PHOX2B (paired like homeobox 2B)
- PLCD4 (phospholipase C delta 4)
- PRCD (photoreceptor disc component)
- PRLHR (prolactin releasing hormone receptor)
- PTPRN (protein tyrosine phosphatase receptor type N)
- QDPR (quinoid dihydropteridine reductase)
- RAB15 (RAB15, member RAS oncogene family)
- RAB3C (RAB3C, member RAS oncogene family)
- RALYL (RALY RNA binding protein like)
- RGS4 (regulator of G protein signaling 4)
- RIMBP2 (RIMS binding protein 2)
- RIPPLY2 (ripply transcriptional repressor 2)
- RUNDC3A (RUN domain containing 3A)
- SCG2 (secretogranin II)
- SCG5 (secretogranin V)
- SEZ6L2 (seizure related 6 homolog like 2)
- SHF (Src homology 2 domain containing F)
- SLC18A1 (solute carrier family 18 member A1)
- SLC18A2 (solute carrier family 18 member A2)
- SLC4A8 (solute carrier family 4 member 8)
- SLC6A2 (solute carrier family 6 member 2)
- ST8SIA3 (ST8 alpha-N-acetyl-neuraminide alpha-2,8-sialyltransferase 3)
- STMN2 (stathmin 2)
- SYP (synaptophysin)
- SYT2 (synaptotagmin 2)
- SYT4 (synaptotagmin 4)
- SYT5 (synaptotagmin 5)
- TAGLN3 (transgelin 3)
- TBPL2 (TATA-box binding protein like 2)
- TBX20 (T-box transcription factor 20)
- TERF2IP (TERF2 interacting protein)
- TH (tyrosine hydroxylase)
- TIAM1 (TIAM Rac1 associated GEF 1)
- TLX2 (T cell leukemia homeobox 2)
- TMEM145 (transmembrane protein 145)
- TMEM179 (transmembrane protein 179)
- TMEM202 (transmembrane protein 202)
- TSTD2 (thiosulfate sulfurtransferase like domain containing 2)
- UNC5A (unc-5 netrin receptor A)
- VPS33A (VPS33A core subunit of CORVET and HOPS complexes)

Set: LINC02287
